Organism: Mus musculus
Source: TransmiR v3, ChIP-seq

Level 1: binding at a predicted promoter (39):
mmu-mir-101c, mmu-mir-12188, mmu-mir-12191, mmu-mir-12192, mmu-mir-12197, mmu-mir-12202, mmu-mir-130c, mmu-mir-138-2, mmu-mir-17, mmu-mir-1893, mmu-mir-18a, mmu-mir-1956, mmu-mir-1970b, mmu-mir-19a, mmu-mir-19b-1, mmu-mir-20a, mmu-mir-21a, mmu-mir-26a-2, mmu-mir-339, mmu-mir-3473d, mmu-mir-484, mmu-mir-497b, mmu-mir-5119, mmu-mir-5123, mmu-mir-5136,
mmu-mir-546, mmu-mir-5615-1, mmu-mir-5623, mmu-mir-5627, mmu-mir-6347, mmu-mir-6926, mmu-mir-695, mmu-mir-7029, mmu-mir-7073, mmu-mir-7653, mmu-mir-7655, mmu-mir-8107, mmu-mir-8112, mmu-mir-92a-1

Level 2: binding at a promoter supported by high-throughput data (155):
mmu-let-7a-1, mmu-let-7d, mmu-let-7f-1, mmu-mir-101b, mmu-mir-1188, mmu-mir-1191a, mmu-mir-1193, mmu-mir-1197, mmu-mir-127, mmu-mir-1291, mmu-mir-1306, mmu-mir-134, mmu-mir-136, mmu-mir-140, mmu-mir-154, mmu-mir-1839, mmu-mir-1843b, mmu-mir-1894, mmu-mir-1906-1, mmu-mir-191, mmu-mir-1938, mmu-mir-1947, mmu-mir-1949, mmu-mir-1957a, mmu-mir-1981,
mmu-mir-207, mmu-mir-218-1, mmu-mir-299a, mmu-mir-300, mmu-mir-3062, mmu-mir-3064, mmu-mir-3066, mmu-mir-3068, mmu-mir-3070-1, mmu-mir-3070-2, mmu-mir-3072, mmu-mir-3076, mmu-mir-3077, mmu-mir-3084-2, mmu-mir-3094, mmu-mir-3098, mmu-mir-30c-1, mmu-mir-30e, mmu-mir-320, mmu-mir-323, mmu-mir-324, mmu-mir-329, mmu-mir-337, mmu-mir-341, mmu-mir-3535,
mmu-mir-3618, mmu-mir-3620, mmu-mir-369, mmu-mir-370, mmu-mir-376a, mmu-mir-376b, mmu-mir-376c, mmu-mir-377, mmu-mir-379, mmu-mir-380, mmu-mir-381, mmu-mir-382, mmu-mir-409, mmu-mir-410, mmu-mir-411, mmu-mir-412, mmu-mir-423, mmu-mir-425, mmu-mir-431, mmu-mir-432, mmu-mir-433, mmu-mir-434, mmu-mir-453, mmu-mir-485, mmu-mir-487b,
mmu-mir-491, mmu-mir-493, mmu-mir-494, mmu-mir-495, mmu-mir-496a, mmu-mir-5113, mmu-mir-5121, mmu-mir-5122, mmu-mir-5125, mmu-mir-5130, mmu-mir-5131, mmu-mir-5133, mmu-mir-5134, mmu-mir-539, mmu-mir-540, mmu-mir-541, mmu-mir-543, mmu-mir-544, mmu-mir-654, mmu-mir-665, mmu-mir-666, mmu-mir-667, mmu-mir-668, mmu-mir-673, mmu-mir-677,
mmu-mir-679, mmu-mir-6898, mmu-mir-6899, mmu-mir-6900, mmu-mir-6901, mmu-mir-6910, mmu-mir-6912, mmu-mir-6913, mmu-mir-692-2, mmu-mir-692-3, mmu-mir-6920, mmu-mir-6930, mmu-mir-6931, mmu-mir-6945, mmu-mir-6951, mmu-mir-6952, mmu-mir-6958, mmu-mir-6965, mmu-mir-6967-1, mmu-mir-6979, mmu-mir-6986, mmu-mir-6992, mmu-mir-6997, mmu-mir-7002, mmu-mir-7006,
mmu-mir-7020, mmu-mir-7021, mmu-mir-7026, mmu-mir-7027, mmu-mir-7033, mmu-mir-7036b, mmu-mir-7038, mmu-mir-706, mmu-mir-7066, mmu-mir-7069, mmu-mir-7079, mmu-mir-7081, mmu-mir-7082, mmu-mir-7090, mmu-mir-7116, mmu-mir-7213, mmu-mir-7578, mmu-mir-758, mmu-mir-7650, mmu-mir-7652, mmu-mir-7661, mmu-mir-7670, mmu-mir-7674, mmu-mir-770, mmu-mir-7a-1,
mmu-mir-8092, mmu-mir-8100, mmu-mir-8102, mmu-mir-8114, mmu-mir-882

Transcription factor: Tet3 (tet methylcytosine dioxygenase 3)
